regulation of pronephros size
Macaca mulatta, Gene Ontology annotations

Any process that modulates the size of a pronephric kidney.

Identifier: GO:0035565
Synonyms: regulation of pronephric kidney size
Parent terms: is a regulation of kidney size; part of pronephros morphogenesis
Aspect: biological process
Evidence codes: IEA electronic annotation

Genes annotated directly (1):
- HNF1B (HNF1 homeobox B): involved in, IEA
